ZFP1 (ZFP1 zinc finger protein)
Homo sapiens, ChEA3 tissue library, brain

Content: genes co-expressed with the factor in samples of this tissue

Co-expressed genes (300):
RP5-874C20.8, SKOR1, OR6M2P, MPIG6B, UNCX, RP11-591L14.2, AL022345.10, RP11-642E20.2, BNIP3L, RP11-1021O19.2, KIF20B, RP5-827C21.1, GAS2, ZNF334, RP11-632K20.2, RP11-404E12.1, DENND5B, LL22NC03-80A10.11, CAPZA2, MTND4P29, SEPTIN7, RP3-340B19.5, DOK5, BZW1, B3GNTL1P1,
ETNK1, STMN1, FAM171B, ZNF436, SRSF6, EIF4E, HIGD1A, RP11-46A10.8, FOXP2, FBXO11, ZSWIM5P3, RFX3, ZNF451, SUB1, RP13-461N9.2, PDIK1L, KLF12, LCLAT1, ARL6IP1, RP11-183C12.1, HMGCS1, MARCKS, PELI1, CSNK1A1, TCF4,
SLC4A7, RASGRP1, SOS2, ASPM, RIMKLB, ZNF518B, TMEM33, NFIA, SNRK, ZNF182, GDAP2, CTD-2045M21.1, KLHL24, RADX, KIF18A, VIPAS39, ORC4, RP11-231N9.1, RP11-613C6.4, PRPH2, WTAP, KBTBD2, IFIT5, PHIP, ACBD3,
RUFY3, WDR35, DPYSL2, CAND1, TECRL, DDX25, MAGI1, ORC3, EHBP1, GRIP1, CTD-2522E6.4, HBP1, SNX14, COPB1, OPA1, RO60, ZNF70P1, PPP2R5E, GNAI3, RP11-561N12.2, RPS12P20, RAB18, NLGN1, SLC35A1, AASDHPPT,
RAB21, CREB5, C3orf70, ABCE1, PSMA4, TMCC1, AEBP2, MED13, MTERF1, KAZALD1, CKS2, RP11-517P14.7, SNX13, CEP170, ZNF254, ZDHHC17, AC007064.25, UBXN2B, PTEN, NEDD1, ITGB8, SPICE1, MTCO1P19, BCLAF1, PPP1CB,
EXOC8, PPP1R12A, RUMY4, WDR48, TOP2B, JMJD1C, SCYL2, UBE2V2, ARHGAP5, UBA3, PGAP1, ARID4A, FOXG1, TTK, ZNF624, FNIP1, NBAS, CSNK1G3, NXNL2, XRN1, PAPOLA, MAP3K2, ASB4, ZNF704, PDS5B,
C3orf38, RP3-415N12.1, KBTBD6, ELOVL2, ITCH, NWD2, EIF4EP1, KLHL28, ING3, PON2, RAB2B, ADAMTS6, ADAMTS3, VPS13B, CA12, COPS2, MORF4L1, ARID2, TRAPPC3L, USP47, LNPK, MARCHF6, CTB-187L3.1, MEGF9, ARFIP1,
H3-3B, ST18, C18orf54, EFCAB13, G2E3, SLC22A13, GABPA, GPBP1, ATOSA, ZNF644, TMEM167A, SNX27, GLYAT, PCDHB18P, SDCBP, PRPF19P1, SH3BGRL, UGGT2, RP11-278C7.2, SLC22A16, FBXO3, POLI, PCNX1, LIN7A, ABCC9,
XPO1, POLR2K, C6orf62, RP11-568G11.4, FAM114A2, SRGAP2, KITLG, MAP2, RP1-37M3.8, THUMPD1, SANBR, SSBP2, PFN2, DCUN1D4, ZBTB10, NDST3, FAM91A1, MANSC1, MAP1B, ZNF85, ZMYM2, AGO4, TRIM51JP, RRM1, ZNF638,
RFTN2, KIFAP3, RAB11A, SLC9C1, ZNF292, BNIP3P22, ARHGAP12, ZSCAN23, OBI1, PHLDA1, MRPL42, SHOC2, SMAD9, RP11-2A1.1, DDX3X, SLC39A10, DCP2, KANSL1L, PJA2, PAX2, EXOC5, PGM3, MED7, ABCB4, ESCO2,
CLK4, ETV1, RP11-500M8.7, ABCD3, FAM47E-STBD1, BIRC2, ZNF160, EXTL2, CDC50CP, MIER3, NSFP1, NADK2, DDX6, SNRPE, XRRA1, SLC35A5, MPPED2, NUSAP1, RANBP2, UHRF2, SLF1, RAD21, SRSF10, FABP5P7, TBL1XR1,
CASP3, CALM2, CCSAP, MED21, ALG10B, SRSF3, SAMD3, PAFAH1B2, SBNO1, HAPSTR1, PLPP5, CDC42BPA, LCORL, CALB1, ZNF480, SACS, FABP7, WAPL, ACOX1, HACD3, PBRM1, VN1R38P, SHROOM2, TAOK1, UBE2W
